Compound: pyrimethamine
Species: Homo sapiens
Database: DSigDB
Evidence: approved drug, ChEMBL activity

Targets (2):
- ACP1 (acid phosphatase 1): IC50 16500.0 nM
- IDH1 (isocitrate dehydrogenase (NADP(+)) 1): Potency 819.9 nM; Potency 3162.3 nM
